Organism: Mus musculus
Source: Enrichr library Allen Brain Atlas
Set type: genes expressed above or below the brain average in a brain structure
Resource: http://www.brain-map.org/

Up-regulated or higher (301):
Aatf Adamts1 Adcy6 Adcyap1 Adgrg1 Adgrl2 Aga Agbl2 Akr1b10 Alppl2 Amigo2 Anapc4 Ankmy2 Hap1 Ar Arg1 Asb4 Asb6 Ascl2 Asl Atoh1 Atxn2l B4galt4 Bbs10 Bcl2l10
Bcl2l14 Blcap Brd8 Btg3 Bysl C14ORF119 C15ORF27 C17ORF80 C20ORF96 C5ORF42 C9ORF152 C9ORF171 Cacna2d1 Calcr Camsap1 Catsper3 Cbx5 Ccn4 Cd300ld Cd44 Cd8b1 Cdh4 Cdhr2 Cep120 Chrm5
Chst8 Clec11a Cmtm4 Cnn2 Coq8b Cpsf2 Crabp1 Crtc3 Ctss Cul7 Cxcl10 Daam1 Ddx19b Ddx39a Ddx39b Ddx55 Deptor Dhcr7 Dio2 Disp3 Doc2b Dok2 Dync2h1 E2f2 Ecel1
Eid2b Eif4a3 Elf1 Eno4 Eps8l1 Erp29 Erp44 Esr1 Esyt3 Ets2 Exoc3l2 Fbxo10 Fezf1 Fkbp6 Foxb1 Foxl1 Fscn2 G6pc1 Gal Galns Galnt1 Gask1a Gca Gdpd2 Get1
Gjd4 Glod5 Gnai2 Gnb2 Gnpat Golga5 Gpat3 Gpc4 Gpr101 Gpr149 Gpr85 Gpx3 Grb7 Grhl2 Gtf2h1 Gtf2h2 Gtf3c2 Gtf3c5 Gtpbp10 Ngb Hand1 Hdac6 Hdac7 Hes7 Hnf4a
Hnrnpd Hoxd10 Hsd17b13 Hsd3b7 Hspa13 Hspa1l Htr3b Hycc1 Id4 Il27ra Itga10 Itgb1bp1 Itih3 Jmjd8 Kansl1 Kazn Kcna5 Kcne4 Kcnip1 Kcnk2 Kiss1r Klhl15 Kmt5c Kprp Krt8
Krtcap2 Lgals8 Lgr4 LOC728392 Lrr1 Lrrc42 Ltf Magel2 Mboat7 Mcrip2 Meig1 Mesd Mettl22 MGC50722 Mlc1 Mmp11 Mogat1 Mov10 Mrpl32 Mrps23 Mtx2 Muc15 Myd88 N4bp1 N4bp2l1
Nab2 Ndn Ndrg2 Nipal4 Nlrc4 Nlrp5 Nol3 Nr5a1 Ntf5 Odad4 Ovgp1 P2ry14 P3h3 Paf1 Pak3 Pcsk1n Per2 Phkb Pitpnm1 Pkd1l1 Plaur Plscr3 Plxna3 Pmch Pnck
Poldip3 Pomc Popdc1 Prkcsh Prkd3 Prpf3 Prpsap1 Prpsap2 Prrc2b Psma8 Pusl1 Qpctl Rabif Rabl2 Rbbp8 Rbfox1 Rccd1 Rec8 Retn Rev3l Ripply3 Rpf2 Rpl10 Rpl3l Rpp21
Rps6ka6 Rreb1 Rrp12 Rtl5 S100pbp Samsn1 Scarb1 Scnm1 Sell Sema4f Sema5a Senp7 SERPINA3 Sgpp1 Slamf1 Slc16a10 Slc22a13 Slc29a3 Slc38a10 Slc5a11 Slc67a1 Smc5 Smtn Smtnl2 Sod3
Spcs2 Spink5 Spink8 Spint1 Spint2 Spmap2 Ssh3 Ssr1 Stag3 Stard3nl Stmn4 SULT1C3 Tars1 Tbc1d10c Tcea3 Tcl1 Tead2 Tex22 Tfcp2 Thsd1 Tmc4 Tmem190 Tmem204 Tmem35a Tmem37
Tmem9 Tmprss11a Tmt1a Tmt1b Tnpo1 Tra2b Traip Trappc5 Tril Trip4 Ttll12 Tuba1a UGT2B10 Ulk3 Usp11 Usp27x Utf1 Vangl2 Vkorc1l1 Vps13c Vps37c Rad51 Zbtb5 Zfp346 Zfp598
ZNF267

Down-regulated or lower (300):
Abhd6, Abo, Acbd7, Acox2, Acr, Actr6, Acvr1, Alg10, Anapc11, Anks1, Apol8, Arap3, Arhgef19, Armc6, Arpp19, Arsj, Asap1, Atp2c1, Atp8b3, B4galnt3, Bag5, Bms1, Bud13, C11ORF87, C15ORF61,
C16ORF74, C16ORF90, C1ORF111, C1ORF192, C1qtnf5, C8a, Cacng3, Calu, Carf, Casz1, Cbr4, Cby2, Ccdc102a, Ccdc17, Ccdc85b, Cd207, Cd55, Cdcp1, Cdkl4, Cdv3, Cenpl, Cep152, Cfap70, Cldn14, Clgn,
Cndp2, Col4a6, Coq3, Cpeb3, Csgalnact1, Ctr9, Cyp27b1, Dact1, Dchs1, Dcp2, Ddx28, Ddx46, Dexi, Dhx38, Diaph1, Diaph3, Dixdc1, Dmrta1, Dnaaf10, Dph1, Dpp7, Dusp23, Eaf1, Ebf4, Edem3,
Eef1akmt2, Efr3a, Eid2, Eif2a, Eif5a2, Eif5b, Enpep, Epha8, Etv1, Fam135a, Fbxl15, Fbxw7, Fgfbp3, Fiz1, Flt4, Flvcr1, Fmo2, Fmo3, Fmr1, Fn3k, Frmd5, Fut2, Gapdhs, Gcnt3, Gipc2,
Gk, Gls2, Gnb5, Gpatch2, Gpd1, Gphb5, Gpr150, Gpr152, Gpr158, Gpr4, Gprc5a, Gtpbp3, Hapln1, Hdx, Hexa, Hfe, Hnrnph2, Hoxc5, Hs3st3a1, Ift20, Igf1r, Il13, Il4i1, Inpp5d, Inpp5j,
Insrr, Isg20l2, Itga5, Jak1, Jakmip2, Kcnc3, Kcnd1, Kcng4, Kctd18, KIAA0355, KIAA2018, Kif7, Klf8, Klhdc7a, Kpna2, Krt16, Krt32, Krt71, Krt76, Lactb, Lama5, Lgi2, Lig4, LOC101928220, Lrguk,
Lrrc39, Lrrc8e, Ltb, Lypla2, Map1lc3a, Mblac2, Mdh1b, Mesp1, Mgat5b, Mllt6, Mmp10, Mre11a, Mrpl54, Mtmr2, Myo1d, Nanos3, Ncapd3, Ndc80, Ndp, Ndufab1, Nif3l1, Nln, Nlrp6, Npepl1, Npr1,
Nup155, OR11A1, Or5i1, Orc1, Otop2, Paqr9, Pard6a, Parp2, Pccb, Pcdhb6, Pcp2, Pcyt1a, Pds5a, Pi15, Pik3c2a, Pin4, Pkd1l3, Pklr, Plaa, Plau, Plch1, Plekha8, Plekho1, Pmel, Pofut1,
Polr1b, Pop7, Ppil4, Ppp1cb, Ppp2r2d, Ppp3cc, Pram1, Prkd2, Pros1, Prpf40b, Prr11, Prrg2, Prss36, Psrc1, Ptcd3, PTPN20B, Ptpre, Pttg1, Pxmp2, Rab38, Rabep1, Rapgef2, Rassf5, Rb1cc1, Recql,
Reep1, Reg3a, Rgs7bp, Rhoa, Rhobtb1, Rps19bp1, Rras, S1pr2, Samm50, Scamp2, Scn3a, Scn4b, Sec14l3, Sele, Sf3b4, Sf3b5, Sgf29, Sgms2, Sh3pxd2a, Sirt1, Slc25a13, Slc25a31, Slc35c1, Slc36a3, Sord,
Stk39, Stxbp4, Sun2, Syt7, Tank, Tax1bp3, Tbc1d5, Tbx20, Tceal5, Tfip11, Tg, Thap12, Tjp1, Tlk2, Tln2, Tmem134, Tmem139, Tmem151b, Tmem17, Tnks, Tnnc1, Trim14, Trim23, Trim47, Triobp,
Trnau1ap, Trnp1, Trp53inp2, Ttc21a, Ttc36, Ttc39b, Ttc9, Ube2g1, Unc50, Upk3b, Vgll3, Vps33b, Wdr62, Wls, Xkr5, Ybx2, Yif1b, Zar1, Zbtb41, Zfp212, Zfp526, Zic3, Zkscan3, ZNF606, Zscan30

Set: Ventromedial hypothalamic nucleus, anterior part
